retinoschisis
Mus musculus, Alliance of Genome Resources disease annotations

A vitreoretinal dystrophy characterized by splitting of the neuroretinal layers. It occurs in two forms: degenerative retinoschisis and X chromosome-linked juvenile retinoschisis.

Identifier: DOID:8465
Synonyms: degenerative retinoschisis; juvenile retinoschisis; retinoschises; RS
Parent terms: is a retinal degeneration
Child terms with annotated genes: X-linked juvenile retinoschisis 1 (1)
Evidence codes: IEA electronic annotation; TAS traceable author statement

Associated genes (3):
- Ddi2 (DNA-damage inducible protein 2): implicated, TAS (mrs1)
- Rs1 (retinoschisis (X-linked, juvenile) 1 (human)): implicated via orthology, IEA based on RS1 (Hsa)
- Tyr (tyrosinase): implicated via orthology, IEA based on TYR (Hsa)
